GO term: signal peptidase activity
Species: Sus scrofa
Database: Gene Ontology annotations
Description: An endopeptidase that cleaves a hydrophobic, N-terminal signal or leader sequences from mitochondrial, secreted and periplasmic proteins.
Identifier: GO:0009003
Parent terms: is a endopeptidase activity
Aspect: molecular function
Evidence codes: IEA electronic annotation

Genes annotated directly: enables, IEA (5):
SEC11A FURIN SEC11C PMPCB IMMP2L
